Gene list: PMC7566571-supp 075176.120 Supplemental Tables.xlsx-Supplemental Table S9-Predicted And Down In OE HAC And Up In KO Mice
Species: Homo sapiens
Database: Enrichr library Rummagene signatures
Study: PMC7566571
Set type: gene sets mined from supplementary tables of open-access papers
Resource: https://rummagene.com/

Labelled up (25):
ANO6, CALU, CAPN1, DNAJB4, DOK4, DYNC1LI2, EIF4G2, FADS1, FLRT2, LAMC1, LHFPL2, NCSTN, NDRG3, NFE2L2, PLOD1, ROR1, STC2, SULF1, SYS1, TIMM23, TIMM23B, TMEM115, TMEM123, UBE2J1, YES1
